negative regulation of leukocyte cell-cell adhesion (GO:1903038)
Mus musculus, miEAA, GO Annotations indirect mature

microRNAs (38):
mmu-miR-199a-3p, mmu-miR-297a-5p, mmu-miR-541-5p, mmu-miR-875-3p, mmu-miR-124-3p, mmu-miR-362-5p, mmu-miR-26a-5p, mmu-miR-709, mmu-miR-182-5p, mmu-miR-127-5p, mmu-miR-150-5p, mmu-miR-17-5p, mmu-miR-136-5p, mmu-miR-331-5p, mmu-miR-129-5p, mmu-miR-411-3p, mmu-miR-214-3p, mmu-miR-101a-3p, mmu-miR-155-5p, mmu-miR-467e-5p, mmu-let-7b-5p, mmu-miR-342-5p, mmu-miR-149-5p, mmu-miR-34b-5p, mmu-miR-5098,
mmu-miR-10a-5p, mmu-miR-3064-3p, mmu-miR-29b-1-5p, mmu-miR-324-3p, mmu-miR-10b-5p, mmu-miR-22-3p, mmu-miR-27a-5p, mmu-miR-301b-3p, mmu-miR-470-5p, mmu-miR-467b-5p, mmu-miR-19b-3p, mmu-miR-9-5p, mmu-miR-467h
